Relations of Homo sapiens TRIM39-RPP21 in curated interaction databases, through Pathway Commons

TRIM39-RPP21 interacts with PRKG1 (BioGRID) [PMID 17601797]; RPP30 (BioGRID) [PMID 35271311].